Organism: Homo sapiens
Source: Enrichr library Rare Diseases GeneRIF ARCHS4 Predictions
Set type: genes associated with a disease
Resource: https://www.ncbi.nlm.nih.gov/gene/about-generif

Genes (200):
ACIN1, BAZ2A, USP24, TRAPPC10, DNM2, SRRM2, TYK2, SLC12A6, SUPT6H, PLCB2, PPP6R1, CCDC88C, STAT5B, MBNL1, GAK, SF1, TNFRSF1B, ATXN1L, CLASRP, HELZ2, IGF2R, NCKAP1L, TMEM127, DDX17, CYTH1,
TRRAP, CRTC2, MAP3K3, SETD1B, DENND4B, GRAMD1A, RNF213, PHF12, SMG1, SEC16A, LCP1, ELL, TGOLN2, BAZ1A, AFF1, ARHGAP45, ZDHHC5, SMCR8, CNOT1, TLE3, EP300, TPT1, TNIP1, CTDSP1, RELT,
PIK3R5, APOL6, CSRNP1, KHNYN, FMNL1, MYO1G, NFKBIZ, UNC13D, ADGRE2, HCLS1, ARHGEF1, PIM3, TATDN2, TRIM25, SUN2, RASSF5, PRKCH, IRF1, TRIP12, FAM53B, MED13L, ATP2A3, MED13, ATP11B, MBD2,
MSN, IKZF1, STK4, KDM5C, MCL1, TLN1, RELB, NOD2, TMC6, MGAT1, PPTC7, NFKB1, AP5B1, TRAF1, ADAR, DIDO1, ARHGAP27, ESYT2, GRK2, NIN, ARHGAP4, UPF1, NUP153, TBC1D2B, PACS1,
DIAPH1, ELF4, BRD2, MED12, FBRS, CDC42SE1, FURIN, RPS6KA1, RNF169, RIPK1, CMTR1, LNPEP, CD274, TGFB1, SP1, ATXN7, ZNF592, USP36, NLRC5, PRMT2IP, NFKB2, ETS1, AKNA, SEPTIN9, PARP14,
LENG8, MX2, N4BP1, OGT, CSK, WIPF1, MAPKAPK2, STAT5A, GBP2, LYN, ARHGAP30, ISY1-RAB43, RIN3, SMAP2, KMT2B, MOGS, MLLT6, DOCK2, ZNFX1, KLF13, MYO9B, TEP1, TTC7A, NOP9, ADCY7,
TMC8, LRCH4, NBEAL2, ZNRF2, SYNE3, RP11-488L18.4, AKAP17A, PIK3AP1, RAPGEF1, KDM7A, RIC1, RUNX1, WDR81, ARAP1, ZC3H12A, SLC9A8, SBNO2, FOSL2, DOCK8, RREB1, MAN2B1, LCP2, ABCC1, EML3, JAK3,
PIK3CG, OGFR, ATXN2L, PBX2, BCL3, UBR4, STAT6, ACTR2, PTPN1, KDM2A, RNF19B, ANAPC2, ARHGEF2, NUP210, GNA13, AKAP13, WDR26, IL4R, EHBP1L1, KDM6B, STX11, IL10RA, SRCAP, TAP1, NRROS

Gene list: Trisomy 6
